Organism: Homo sapiens
Source: Harmonizome dataset CTD Gene-Chemical Interactions
Set type: chemical
Association: gene-chemical associations by manual literature curation
Measurement: association by literature curation

Genes (7):
GPX1, SOD1, RELA, SOD2, TNF, CAT, ICAM1

Gene set: lycium barbarum polysaccharide
Link: http://ctdbase.org/detail.go?type=chem&acc=C500223
